Organism: Rattus norvegicus
Source: Gene Ontology annotations
Aspect: molecular function
Further genes annotated only to more specific terms: 444
Evidence codes: IEA electronic annotation; ISO sequence orthology

Genes annotated directly (4):
- Atg3 (autophagy related 3): enables, IEA; ISO
- Rnf139 (ring finger protein 139): enables, ISO
- Rnf14 (ring finger protein 14): enables, ISO
- Ube2l6 (ubiquitin-conjugating enzyme E2L 6): enables, IEA; ISO

Genes annotated directly: enables, IEA (5):
Atg10 Ube2l3 Herc3 Herc4 Herc6

GO term: ubiquitin-like protein transferase activity
Catalysis of the transfer of a ubiquitin-like from one protein to another via the reaction X-ULP + Y = Y-ULP + X, where both X-ULP and Y-ULP are covalent linkages. ULP represents a ubiquitin-like protein.
Identifier: GO:0019787
Synonyms: small conjugating protein transferase activity
Parent terms: is a aminoacyltransferase activity; is a catalytic activity, acting on a protein
Child terms with annotated genes: ubiquitin-protein transferase activity (426); Atg12 transferase activity (2); NEDD8 transferase activity (10); SUMO transferase activity (25); ISG15 transferase activity (4); ubiquitin-like protein conjugating enzyme activity (46); ubiquitin-like protein ligase activity (379); UFM1 transferase activity (2)
